# Daltons lymphoma cell

Organism: Homo sapiens
Source: TISSUES (Jensen lab), knowledge channel; confidence from 1 to 5
Aspect: BrendaTissueOBO

Spontaneous T cell lymphoma.

Genes annotated directly: confidence 4, UniProtKB-RC (18):
AKAP8L, APOBEC3G, CCNT1, GIMAP4, GLRX3, ILF3, JAKMIP2, LRR1, NPM1, PCSK7, SEPSECS, SOCS1, SOCS2, SOCS3, TAOK3, TCF7, WASF2, ZNF593

Identifier: BTO:0004416
Parent terms: is a T-cell lymphoma cell
